GO term: glycogen metabolic process
Species: Danio rerio
Database: Gene Ontology annotations
Description: The chemical reactions and pathways involving glycogen, a polydisperse, highly branched glucan composed of chains of D-glucose residues in alpha-(1->4) glycosidic linkage, joined together by alpha-(1->6) glycosidic linkages.
Identifier: GO:0005977
Synonyms: glycogen metabolism
Parent terms: is a energy reserve metabolic process; is a glucan metabolic process
Child terms with annotated genes: glycogen biosynthetic process (11); glycogen catabolic process (10)
Aspect: biological process
Evidence codes: IBA biological aspect of ancestor; IEA electronic annotation; ISS sequence or structural similarity

Genes annotated directly (3):
- ppp1r3cb (protein phosphatase 1, regulatory subunit 3Cb): involved in, ISS
- phkg1b (phosphorylase kinase, gamma 1b (muscle)): involved in, IEA; IBA
- ugp2a (UDP-glucose pyrophosphorylase 2a): involved in, IBA

Genes annotated directly: involved in, IEA (5):
- phka1b (phosphorylase kinase, alpha 1b (muscle))
- phka2 (phosphorylase kinase, alpha 2 (liver))
- phkb (phosphorylase kinase, beta)
- ppp1r3ca (protein phosphatase 1, regulatory subunit 3Ca)
- pygl (phosphorylase, glycogen, liver)

Further genes annotated to more specific terms (16):
agla, gbe1b, gyg2, ugp2b, wdr45b, pygmb, gaa, wipi2, aglb, gbe1a, wdr45, atg3, epm2a, pygb, gys2, stbd1
